# METTL3

Organism: Homo sapiens
Source: Harmonizome dataset NURSA Protein-Protein Interactions
Set type: interacting protein
Association: protein-protein associations by co-occurrence of proteins in complexes recovered using IP-MS
Measurement: protein complex by immuno-precipitation followed by mass spectrometry

methyltransferase like 3. This gene encodes the 70 kDa subunit of MT-A which is part of N6-adenosine-methyltransferase. This enzyme is involved in the posttranscriptional methylation of internal adenosine residues in eukaryotic mRNAs, forming N6-methyladenosine. [provided by RefSeq, Jul 2008] (NCBI Entrez Gene Database, 56339)

Genes (9):
UBQLN1, PTBP3, RBM26, RAB37, ASAP2, SYNE2, C4A, ZEB1, ASB2

Link: http://www.ncbi.nlm.nih.gov/gene/56339
